# GSK248233A

Organism: Homo sapiens
Source: DSigDB
Evidence: kinase inhibitor profiling, GSK panel

Targets (4):
- ROCK2 (Rho associated coiled-coil containing protein kinase 2): 14.46% of control activity at 0.1uM; 13.98% of control activity at 1uM
- PRKCH (protein kinase C eta): 12.04% of control activity at 1uM
- RPS6KB1 (ribosomal protein S6 kinase B1): 9.59% of control activity at 1uM
- ROCK1 (Rho associated coiled-coil containing protein kinase 1): 14.53% of control activity at 0.1uM; 12.86% of control activity at 1uM
